Organism: Candida albicans SC5314
Source: Candida Genome Database phenotype annotations

Genes whose perturbation gives this phenotype (1):
- JEN2 (Jen2p): null, homozygous diploid, classical genetics PMID:19968788

Phenotype: utilization of carbon source: decreased (malic acid)
Parent terms: is a utilization of carbon source: decreased
